# positive regulation of dopamine secretion

Organism: Rattus norvegicus
Source: Gene Ontology annotations
Aspect: biological process
Evidence codes: IDA direct assay; IMP mutant phenotype; ISO sequence orthology

Any process that activates or increases the frequency, rate or extent of the regulated release of dopamine.

Genes annotated directly (11):
- Htr6 (5-hydroxytryptamine receptor 6): involved in, IMP PMID:16987217
- Pcp4 (Purkinje cell protein 4): involved in, IMP PMID:21671256
- Syt1 (synaptotagmin 1): involved in, IMP PMID:28370453
- Oprk1 (opioid receptor, kappa 1): involved in, IDA PMID:17568430
- Pink1 (PTEN induced kinase 1): acts upstream of or within, ISO
- Cxcl12 (C-X-C motif chemokine ligand 12): involved in, IDA PMID:18671738
- Chrnb2 (cholinergic receptor nicotinic beta 2 subunit): acts upstream of or within, ISO
- Grm5 (glutamate metabotropic receptor 5): involved in, IMP PMID:21216262
- Rtn4 (reticulon 4): involved in, IMP PMID:19112410
- Slc18a1 (solute carrier family 18 member A1): involved in, IMP PMID:17244889
- Npy2r (neuropeptide Y receptor Y2): involved in, IMP PMID:17382974

Identifier: GO:0033603
Synonyms: up regulation of dopamine secretion; up-regulation of dopamine secretion; upregulation of dopamine secretion
Parent terms: is a regulation of dopamine secretion; is a positive regulation of catecholamine secretion
Regulates: positively regulates dopamine secretion
